Organism: Homo sapiens
Source: Harmonizome dataset HMDB Metabolites of Enzymes
Set type: metabolite
Association: protein-metabolite associations by manual literature curation
Measurement: association by literature curation

Genes (34):
CES1, CPT1B, CPT2, APOB, CD36, CPT1A, PNPLA3, DGAT1, PLB1, MOGAT3, LIPG, MTTP, PNPLA4, MGLL, APOC3, MOGAT2, LPL, MOGAT1, DGAT2, SLC27A1, LIPF, APOA1, CEL, LIPC, APOA4,
PNLIPRP2, PNLIPRP1, PNLIP, CETP, LIPE, APOE, P4HB, APOA5, LIPA

Gene list: TG(18:0/18:1(11Z)/20:2n6)
Link: http://www.hmdb.ca/metabolites/HMDB44925
